Organism: Pseudomonas aeruginosa PAO1
Source: Gene Ontology annotations
Aspect: molecular function
Evidence codes: EXP inferred from experiment; IEA electronic annotation; IMP mutant phenotype

Genes annotated directly (1):
- waaL: enables, IMP PMID:15838026; EXP PMID:17697256; EXP PMID:30047569; IEA

GO term: O-antigen ligase activity
Catalysis of the reaction: a lipid-linked O antigen + a lipid A-core oligosaccharide = a lipopolysaccharide + a polyisoprenyl diphosphate.
Identifier: GO:0008754
Parent terms: is a glycosyltransferase activity
